autosomal dominant nonsyndromic hearing loss 64
Homo sapiens, GenCC gene-disease validity submissions

Identifier: MONDO:0013593

Genes (1):
- DIABLO (diablo IAP-binding mitochondrial protein): limited (autosomal dominant, Labcorp Genetics (formerly Invitae)) PMID:250906 PMID:11971981; limited (autosomal dominant, PanelApp Australia) PMID:10929711 PMID:21722859
